# multi-pass transmembrane protein insertion into ER membrane (GO:0160063)

Organism: Mus musculus
Source: miEAA, GO Annotations indirect mature

microRNAs (15):
mmu-miR-466a-5p, mmu-miR-466p-5p, mmu-miR-466e-5p, mmu-miR-297a-5p, mmu-miR-466k, mmu-miR-1198-5p, mmu-miR-466d-5p, mmu-miR-3065-5p, mmu-miR-297b-5p, mmu-miR-675-3p, mmu-miR-466l-5p, mmu-miR-1187, mmu-miR-297c-5p, mmu-miR-511-3p, mmu-miR-466i-5p
